GO term: positive regulation of hyaluranon cable assembly
Species: Sus scrofa
Database: Gene Ontology annotations
Description: Any process that activates or increases the frequency, rate or extent of hyaluranon cable assembly.
Identifier: GO:1900106
Synonyms: activation of HA cable assembly; positive regulation of HA cable assembly; up regulation of HA cable assembly; up regulation of hyaluranon cable assembly; up-regulation of HA cable assembly; up-regulation of hyaluranon cable assembly
Parent terms: is a positive regulation of cellular component biogenesis; is a positive regulation of cellular component organization; is a regulation of hyaluranon cable assembly
Regulates: positively regulates hyaluranon cable assembly
Aspect: biological process
Evidence codes: IEA electronic annotation; ISS sequence or structural similarity

Genes annotated directly (2):
- BMP7 (bone morphogenetic protein 7): involved in, IEA
- HYAL1 (hyaluronidase 1): involved in, IEA; ISS
